Organism: Homo sapiens
Source: ChEA3 tissue library, other lower GI
Content: genes co-expressed with the factor in samples of this tissue

Co-expressed genes (300):
ZNF736 ZNF638 PUS7L ZNF441 ZNF37A ALG10B ZMYM2 BRWD1 AC000367.1 ASB4 GGNBP1 CAPS2 LECT2 MON2 DDHD1 BNIP3P40 PIAS2 PRDM5 ATRX CHML ATM MATR3 MAP3K1 ZNF280D ZNF678
TECRL MTAP KANSL1L TRIM33 ZNF493 PCNX4 PTPN4 ZNF81 PHC3 TEX35 RC3H1 PTEN ZNF37BP ZNF484 PHF20L1 HACE1 PPIP5K2 TAS2R64P ZPBP2 ATF7IP ZBTB37 PIK3C3 FBXL4 ZNF780B MIB1
PCM1 RP11-749H20.3 USP37 OR11A1 DGKH ZNF510 CPN2 ZFYVE16 ANGEL2 ZNF43 PTBP2 CLOCK EFCAB13 ZNF680 MCM9 G2E3 ZNF594 ATAD2B TMEM106B AKAP11 ICE2 ZBTB44 RBM12B USP45 TPRXL
PFN1P2 RNF138 ZNF780A RICTOR UBE3A RANBP2 CHD1 ZNF84 KCNV1 DELEC1 ATF2 N4BP2L2 TRAPPC3L HTRA4 CEP85L ZNF644 DZIP3 TOGARAM1 ZNF207 SMC6 CDH12P2 ZNF782 RIF1 KLHL7 TET2
TAS2R15P PGBD2 LRP6 RP11-453N18.1 PTAR1 MED13 DIS3 SP3 ZNF17 XPO4 AL596220.1 TAS2R14 RBM26 ZNF709 SMAD5 MARCHF7 ZNF107 NCBP1 SMARCAD1 IPO11 PHIP RAD51B ZNF480 FZD3 NUDT13
SNX13 TRIP11 GCSAML RP11-536C10.3 ZNF286A UGGT2 MKLN1 DYNAP TOP2B SENP6 ZNF93 VPS54 CCDC169 WFDC11 GPR137C NHLRC2 CBR4 ZNF148 AEBP2 LTN1 TASOR SCAF11 TAS2R19 SESN3 APLF
TENT2 ZBTB41 RSPRY1 SP4 ADAM28 AC073052.1 DNAJB14 AP000866.1 EPC2 USP34 ATR RASA1 PDE6C ZNF451 ZNF354C NFAT5 TPH2 ZNF75D SMAD4 HECTD1 MAP4K3 HECTD2 TAS2R31 UBA6 TRPS1
RPS4XP5 ZNF721 PDE7A UBR3 CREB1 CH17-64J14.4 MICU3 KATNAL1 TMC2 ZNF420 CRYZP1 RFX3 CASD1 AQR TUT4 KRABD5 RUFY2 QSER1 CLN5 FAM185BP ZNF737 TRIM23 LATS1 CPSF6 B3GAT1
CPLANE1 KRR1P1 EFCAB7 MLH3 TIA1 SRD5A1 FANCM AC002400.1 TAS2R30 OSBPL8 CYB5R4 ZDHHC15 ZYG11B B4GALNT2 UBR1 RBAK PLEKHA8 CCDC14 PRKD3 ARIH1 NKTR SPRED1 DMTF1 CYP46A1 BRWD3
OXR1 NUP58 FNTA ZNF12 RLIM RPRD1A TBL1XR1 CEP120 AFF4 LNPEP ZNF519 BCLAF1 GPR180 BRAF KIAA0825 ZNF248 AC092881.1 ZNF195 NPAP1 FER SMCHD1 ZMYM1 RP11-568G11.4 TPP2 RGPD6
RGR NPAT NAA25 WDR41 SF3B1 RP11-484L7.2 CTTNBP2 NSD3 ZNF627 CARF TCF12 USP33 ADAM22 ZBTB11 TCF4 DYNC2H1 HAUS6 PRMT3 SCFD1 MFAP3 RP1-224A6.8 REST CAPN7 TRDMT1 ZNF184
RUFY3 SNX14 TAS2R20 CFAP69 WHAMMP2 SLFN12 NEDD1 MPHOSPH9 SUV39H2 PDS5A SPAG9 IQCF3 ZNF292 WRN WDR36 ZNF260 MRE11 ZC3H11A ZNF33A RNF152 CACUL1 ZNF141 STXBP4 ZSCAN30 ZDHHC21

Transcription factor: ZNF254 (zinc finger protein 254)
